# GO0050965 detection of temperature stimulus involved in sensory perception of pain

Organism: Mus musculus
Source: miEAA, miRWalk GO mature

microRNAs (2):
- mmu-miR-425-5p
- mmu-miR-541-5p
